# vesicle-mediated intercellular transport (GO:0110077)

Organism: Mus musculus
Source: miEAA, GO Annotations indirect mature

microRNAs (16):
- mmu-let-7b-5p
- mmu-miR-1192
- mmu-miR-149-5p
- mmu-miR-185-5p
- mmu-miR-204-5p
- mmu-miR-26a-5p
- mmu-miR-3065-5p
- mmu-miR-3069-5p
- mmu-miR-325-3p
- mmu-miR-3473a
- mmu-miR-3572-3p
- mmu-miR-495-3p
- mmu-miR-5134-5p
- mmu-miR-743a-3p
- mmu-miR-743b-3p
- mmu-miR-882
